Organism: Homo sapiens
Source: ChEA3 tissue library, skin
Content: genes co-expressed with the factor in samples of this tissue

Co-expressed genes (300):
SEPTIN14P21, RP4-654C18.1, RP11-243J16.8, TUBB8P2, EEF1B2P8, RPL35P6, RP11-697N18.3, RP11-224O19.4, CAB39P1, RP11-608O8.2, RP11-1396O13.2, RP11-271K11.6, HNRNPA1P5, ZBTB35, COX7BP2, RP11-569A2.2, ZNF577, DLL4, ZGRF1, MTCYBP29, RP13-1056D16.2, PRKY, KB-1042C11.1, RP11-583F2.6, SLC22A10,
ENPP7P3, GPATCH2L, DTWD1, AKIRIN1P1, EXOSC9, AC010733.5, RP11-329J18.4, HIGD1B, CENPE, OR7E13P, RP11-472I20.6, HMGB3P17, NEIL3, LCTL, RUMY3, AC006978.6, CBX5P1, TMEM186, MTCYBP14, RIMKLBP2, ABC7-42404400C24.1, RP11-397J20.1, B3GALNT1P1, RP11-1099M24.8, PGBD1,
RP11-632K20.8, CEP128, MAP3K13, SNRPCP19, CSNK1G1, MRE11P1, C1QTNF3-AMACR, OR7E104P, SNX27, POPDC2, RPS2P44, ZNF83, FBXL13, SEPTIN14P12, SNX18P10, CTD-3148I10.9, ALDH1L1, RP11-271C24.3, TTF2, SLC22A15, RP11-709A23.2, TLNRD1, RP11-476B13.2, CCDC18, AC009950.1,
UBE2CP4, AC002543.2, CIMAP1A, HSP90AB4P, RP11-303G3.6, RFC4, AC083875.2, CEP112, ELMOD3, TPM3P2, XYLT2, RP11-411B10.4, IFFO1, CHRNG, LPIN1, CH17-262O2.2, C8A, HJURP, MCM8, TIMM9P2, OGFOD1P1, ZNF44, TVP23CP1, RP11-231C14.4, BCKDHB,
ZNF714, MSH5, PITX2, TRAIP, VPS8, SNX18P25, PGM2L1, KIF14, CH17-478G19.2, COX19, EID3, OGN, IFT70B, AC009238.6, CTC-432M15.3, FBXW12, CYCSP11, ASPM, CSPP1, BOLA3P3, PTCD3, NCBP2, RP11-268I9.1, IGSF6, RP11-452J6.2,
DEPDC4, MTCO2P11, ATXN7, RP11-536P16.5, TSACC, GPAT2, KLF6, ZMYM1, RP11-1264N5.1, RP3-472M2.2, HNRNPA1P35, MRPS5, TP53TG3E, AREL1, PBK, SOCS5P5, MAPK8, BLZF2P, RP11-83M16.3, NEK11, RPL13AP6, KRT18P33, TSC2, NEIL1, RUMY1,
EMC3-AS1, MRE11, PRKAB1, RBM25, RPL23AP20, PEX16, NBPF14, RP11-44D5.1, ZNF439, SLX4IP, CCDC82, PAN3, RUMY4, NFATC2IP, RYR3, C18orf32, RAB41, YY1AP1, RSRP1, ANKRD36C, RP11-810D13.1, TPM3P1, CTB-88F18.3, CENPF, PUS10,
GGNBP2, RP11-332O19.2, PCNX4, RP11-98J23.2, RP11-347J14.4, HERC4, KIAA0753, ATP6V0A2, RP11-760D2.10, CCDC57, G2E3, IGHVII-30-43, AC004824.1, AC004824.2, RP11-775J23.2, SGO2, RP11-55J15.2, SLC35E1, UBE2G2, RP3-405J10.2, RPS14P4, POLQ, RPL13AP20, POM121L7P, ABCD4,
NOSTRIN, MMS22L, CTC-281F24.3, GABBR1, HIP1, AC009263.2, STX8P1, ALDH9A1, AC073052.1, ZNF554, AP3B2, USP47, ADAMTS6, KIF23, METTL6, LRRC10, RP11-745A24.1, POU5F1P5, UACA, SORCS2, IFT81, BFSP1, CFAP44, HLA-L, AC079907.1,
MILR1, ZCCHC7, SPC24, AKIRIN2P1, SMC4, ULK4P2, CCDC191, FUT8, IKZF2, KIF20B, PRAP1, ANKRD65, C3orf86P, AKR7L, ZNF674, SPIB, ALG10B, RNF38, STMN4, NIBAN3, MTRF1, TSLIG3C, RP11-339B9.1, PGS1, PIGL,
GUSBP2, RPL29P24, RPL30P11, FBXO24, ZNF225, CHD1, RP11-451O18.1, CKAP2L, TLR6, TMEM145, CTB-159G17.4, RP11-454F8.2, SPTLC2, FBXO38, AC074019.2, FAM111A, NME9, GUSBP3, METTL4, RP11-64C12.3, FARP1, GABRG2, PCID2, LILRA4, KDM4C,
RBM6, IL12RB1, ZNF383, SNX14, STAG3L5P, AL365202.1, C21orf58, PTBP2, FBXO22, PATE1, HAUS3, MZT1, RPL7P14, RP11-540B6.2, ZNF789, PCCA, KCNG4, SNX29P2, DMRTC2, PTPRQ, RPL31P2, RPS6KL1, C1orf54, ART3, ST18

Transcription factor: PRDM15 (PR/SET domain 15)
